Gene list: p53p21
Species: Homo sapiens
Database: Harmonizome dataset GeneRIF Biological Term Annotations
Set type: biological term
Association: gene-biological term associations from literature-supported statements describing functions of genes
Measurement: association by literature curation

Genes (25):
- PTK2 (protein tyrosine kinase 2)
- PCNA (proliferating cell nuclear antigen)
- KRAS (KRas proto-oncogene, GTPase)
- STK11 (serine/threonine kinase 11)
- TP53 (tumor protein p53)
- CDKN2A (cyclin dependent kinase inhibitor 2A)
- PRG2 (proteoglycan 2, pro eosinophil major basic protein)
- ESR1 (estrogen receptor 1)
- PSEN1 (presenilin 1)
- NFKB1 (nuclear factor kappa B subunit 1)
- MYC (MYC proto-oncogene, bHLH transcription factor)
- DEPTOR (DEP domain containing MTOR interacting protein)
- RAF1 (Raf-1 proto-oncogene, serine/threonine kinase)
- PDCD6 (programmed cell death 6)
- ZKSCAN4 (zinc finger with KRAB and SCAN domains 4)
- DUX4L1 (double homeobox 4 like 1 (pseudogene))
- RB1 (RB transcriptional corepressor 1)
- ITGB1 (integrin subunit beta 1)
- CDKN1A (cyclin dependent kinase inhibitor 1A)
- MYCN (MYCN proto-oncogene, bHLH transcription factor)
- RBL2 (RB transcriptional corepressor like 2)
- VENTX (VENT homeobox)
- RUNX3 (RUNX family transcription factor 3)
- HIF1AN (hypoxia inducible factor 1 subunit alpha inhibitor)
- H2AX (H2A.X variant histone)
